# vitamin B6 metabolic process

Organism: Saccharomyces cerevisiae S288C
Source: Gene Ontology annotations
Aspect: biological process
Evidence codes: IBA biological aspect of ancestor; IEA electronic annotation; IMP mutant phenotype

The chemical reactions and pathways involving any of the vitamin B6 compounds: pyridoxal, pyridoxamine and pyridoxine and the active form, pyridoxal phosphate.

Genes annotated directly (2):
- PDX3 (pyridoxamine-phosphate oxidase PDX3): involved in, IEA
- YBL036C (pyridoxal phosphate homeostasis protein): involved in, IMP PMID:37451483; IBA

Further genes annotated to more specific terms (11):
- BUD16 (putative pyridoxal kinase BUD16)
- BUD17 (putative pyridoxal kinase BUD17)
- RKI1 (ribose-5-phosphate isomerase RKI1)
- SNO1 (putative pyridoxal 5'-phosphate synthase)
- SNO2 (putative pyridoxal 5'-phosphate synthase)
- SNO3 (putative pyridoxal 5'-phosphate synthase)
- SNZ1 (pyridoxine biosynthesis protein SNZ1)
- SNZ2 (pyridoxine biosynthesis protein SNZ2)
- SNZ3 (pyridoxine biosynthesis protein SNZ3)
- YGR017W (uncharacterized protein)
- YPR127W (pyridoxine 4-dehydrogenase)

Identifier: GO:0042816
Synonyms: vitamin B6 metabolism
Parent terms: is a vitamin metabolic process; is a pyridine-containing compound metabolic process
Child terms with annotated genes: pyridoxine metabolic process (8); vitamin B6 biosynthetic process (11); vitamin B6 catabolic process (1); pyridoxal 5'-phosphate metabolic process (10)
